Organism: Xenopus laevis
Source: Gene Ontology annotations
Aspect: cellular component
Evidence codes: IEA electronic annotation

Genes annotated directly (2):
- pan3.S (poly(A) specific ribonuclease subunit PAN3 S homeolog): part of, IEA
- pan3.L (poly(A) specific ribonuclease subunit PAN3 L homeolog): part of, IEA

GO term: PAN complex
A complex that possesses poly(A)-specific ribonuclease activity; catalyzes the message-specific shortening of mRNA poly(A) tails. Contains at least two subunits, known as Pan2p and Pan3p in Saccharomyces.
Identifier: GO:0031251
Synonyms: poly(A) nuclease complex
Parent terms: is a exoribonuclease complex; part of cytoplasm
